Relations of Homo sapiens SMPX in MSigDB transcription factor motif sets, through Pathway Commons

SMPX has its expression controlled by ESR1; FOXA1; JUN; LEF1; MAFG; MECOM; MEF2A; MEIS1; MYOD1; NFE2; NFE2L1; NFE2L2; NR3C1; PAX2; PGR; POU1F1; POU2F1; POU3F1; RORA; SMAD3; TFAP4.